Organism: Homo sapiens
Source: Orphanet rare diseases and associated genes

Associated genes (2):
- AVPR2: disease-causing germline mutation(s), PMID:20301356
- AQP2 (aquaporin 2): disease-causing germline mutation(s), PMID:20301356

Disease: Arginine vasopressin resistance
A rare, genetic renal tubular disease that is characterized by polyuria with polydipsia, recurrent bouts of fever, constipation, and acute hypernatremic dehydration after birth that may cause neurological sequelae.
Identifier: ORPHA:223
Parent terms: is a Genetic renal tubular disease; is a Rare renal tubular disease
